# ubiquitin-like protein conjugating enzyme binding

Organism: Homo sapiens
Source: Harmonizome dataset GO Molecular Function Annotations 2025
Set type: molecular function
Association: gene-molecular function associations from curated gene annotations
Measurement: association by literature curation

Genes (35):
UBA2, RNF144B, ARIH1, RNF144A, TCERG1, DCUN1D1, DCUN1D2, RNF19B, RNF185, RNF14, DCUN1D3, MARCHF6, SIAH2, PARK7, TOLLIP, RNF19A, TRAF6, ANKIB1, DCUN1D5, DCUN1D4, FOXL2, ARIH2, RNF125, ZMYM2, MARCHF7,
RNF180, PRKN, AUP1, UBE3D, RNF5, RPS3, RNF217, SIAH3, PPARA, SIAH1

Link: http://amigo.geneontology.org/amigo/term/GO:0044390
